GO term: camera-type eye photoreceptor cell differentiation
Species: Sus scrofa
Database: Gene Ontology annotations
Description: The process in which a relatively unspecialized cell acquires the specialized features of a photoreceptor cell in a camera-type eye.
Identifier: GO:0060219
Parent terms: is a eye photoreceptor cell differentiation; part of neural retina development; part of retina morphogenesis in camera-type eye
Child terms with annotated genes: retinal cone cell differentiation (2); retinal rod cell differentiation (4)
Aspect: biological process
Evidence codes: IBA biological aspect of ancestor; IEA electronic annotation

Genes annotated directly (1):
- PROM1 (prominin 1): involved in, IBA; IEA

Further genes annotated to more specific terms (5):
- CRB2 (crumbs cell polarity complex component 2)
- NRL (neural retina leucine zipper)
- RP1
- SAMD7 (sterile alpha motif domain containing 7)
- SOX9 (SRY-box transcription factor 9)
